T follicular helper(Tfh) cell, Kidney
Mus musculus, CellMarker 2.0

Cell Ontology: CL:0002038
Papers: CD153/CD30 signaling promotes age-dependent tertiary lymphoid tissue expansion and kidney injury. The Journal of clinical investigation 2021 (PMID 34813503)
Tissue: Kidney
Condition: normal

Marker genes (1):
- Cxcr5 (C-X-C motif chemokine receptor 5): experiment (PMID 34813503)
